microRNA set: UGDH
Species: Homo sapiens
Database: miEAA, miRTarBase mature

microRNAs (60):
hsa-miR-8073, hsa-miR-500a-3p, hsa-miR-661, hsa-miR-6849-3p, hsa-miR-32-5p, hsa-miR-6732-3p, hsa-miR-4755-3p, hsa-miR-3187-5p, hsa-miR-1206, hsa-miR-149-5p, hsa-miR-4522, hsa-miR-9-5p, hsa-miR-363-3p, hsa-miR-612, hsa-miR-335-5p, hsa-miR-4709-5p, hsa-miR-196a-3p, hsa-miR-6821-5p, hsa-miR-4793-3p, hsa-miR-6864-3p, hsa-miR-155-5p, hsa-miR-30a-5p, hsa-miR-508-5p, hsa-miR-4726-5p, hsa-miR-15a-5p,
hsa-miR-4284, hsa-miR-873-3p, hsa-miR-367-3p, hsa-miR-766-3p, hsa-miR-25-3p, hsa-miR-6512-3p, hsa-miR-4640-5p, hsa-miR-3664-5p, hsa-miR-7977, hsa-miR-10a-5p, hsa-miR-3672, hsa-miR-1285-3p, hsa-miR-339-5p, hsa-miR-6888-3p, hsa-miR-6720-5p, hsa-miR-6860, hsa-miR-4717-3p, hsa-miR-4421, hsa-miR-6508-3p, hsa-miR-24-3p, hsa-miR-92b-3p, hsa-miR-5189-5p, hsa-miR-5699-3p, hsa-miR-1228-3p, hsa-miR-939-3p,
hsa-miR-10b-5p, hsa-miR-221-5p, hsa-miR-16-5p, hsa-miR-767-5p, hsa-miR-92a-3p, hsa-miR-7703, hsa-miR-26b-5p, hsa-miR-342-3p, hsa-miR-3120-5p, hsa-miR-6510-3p
